# lissencephaly 1

Organism: Xenopus laevis
Source: Alliance of Genome Resources disease annotations
Evidence codes: IEA electronic annotation

A lissencephaly characterized by an abnormally thick cortex, reduced or abnormal lamination, and diffuse neuronal heterotopia that has material basis in heterozygous mutation in the PAFAH1B1 gene on chromosome 17p13.3.

Associated genes (2):
- pafah1b1.L (platelet activating factor acetylhydrolase 1b regulatory subunit 1 L homeolog): implicated via orthology, IEA based on PAFAH1B1 (Hsa)
- pafah1b1.S (platelet activating factor acetylhydrolase 1b regulatory subunit 1 S homeolog): implicated via orthology, IEA based on PAFAH1B1 (Hsa)

Identifier: DOID:0112237
Synonyms: ILS; LIS1; LISSENCEPHALY, CLASSIC; LISSENCEPHALY DUE TO LIS1 MUTATION; LISSENCEPHALY SEQUENCE, ISOLATED; PAFAH1B1-related lissencephaly
Parent terms: is a lissencephaly; is a autosomal dominant disease
